# Cilazapril Action Pathway

Organism: Mus musculus
Source: SMPDB, Enrichment Map gene sets
Note: members projected from human orthologs

Genes (2):
Agt, Ace

Identifier: SMP0000147
